Organism: Mus musculus
Source: miEAA, GO Annotations indirect mature

microRNAs (7):
mmu-miR-466o-3p, mmu-miR-425-5p, mmu-miR-466i-3p, mmu-miR-466f-3p, mmu-miR-362-3p, mmu-miR-329-3p, mmu-miR-466m-3p

microRNA set: regulation of cytolysis (GO:0042268)
